Relations of Homo sapiens TM9SF3 in MSigDB transcription factor motif sets, through Pathway Commons

TM9SF3 has its expression controlled by ETS2; FOXO4; SP1; SRY; STAT5A; STAT6; ZBTB14.